Organism: Macaca mulatta
Source: Gene Ontology annotations
Aspect: biological process
Evidence codes: IBA biological aspect of ancestor; IEA electronic annotation

Genes annotated directly (5):
- PRRT1 (proline rich transmembrane protein 1): involved in, IEA
- SLC24A2 (solute carrier family 24 member 2): involved in, IBA
- SHANK3 (SH3 and multiple ankyrin repeat domains 3): involved in, IEA
- SORCS2 (sortilin related VPS10 domain containing receptor 2): involved in, IEA
- SLC24A1 (solute carrier family 24 member 1): involved in, IBA

GO term: long-term synaptic depression
A process that modulates synaptic plasticity such that synapses are changed resulting in the decrease in the rate, or frequency of synaptic transmission at the synapse.
Identifier: GO:0060292
Synonyms: long term synaptic depression
Parent terms: is a regulation of synaptic plasticity; is a negative regulation of synaptic transmission
